Organism: Homo sapiens
Source: Harmonizome dataset PFOCR Pathway Figure Associations 2024
Set type: pathway
Association: protein-pathway associations extracted from figures in published literature
Measurement: association by literature curation

Genes (7):
- BCR (BCR activator of RhoGEF and GTPase)
- CD2AP (CD2 associated protein)
- CDK3 (cyclin dependent kinase 3)
- DYRK1A (dual specificity tyrosine phosphorylation regulated kinase 1A)
- GSK3B (glycogen synthase kinase 3 beta)
- HIPK1 (homeodomain interacting protein kinase 1)
- VASP (vasodilator stimulated phosphoprotein)

Gene set: PMC1895816__F2
Identification of a Bcr-Abl kinase signature (Pathway Figure Optical Character Recognition, )
Study: PMC1895816
Link: https://pfocr.wikipathways.org/figures/PMC1895816__F2.html
